immunodeficiency 11B
Danio rerio, Alliance of Genome Resources disease annotations

A T cell deficiency characterized by defects in T-cell activation, increased IgE, eosinophilia and early childhood onset of moderate to severe atopic dermatitis that has material basis in heterozygous mutation in the CARD11 gene on chromosome 7p22.2.

Identifier: DOID:0111958
Synonyms: atopic dermatitis, elevated IgE, and eosinophilia; IMD11B; immunodeficiency 11B with atopic dermatitis
Parent terms: is a autosomal dominant disease; is a T cell deficiency
Evidence codes: IEA electronic annotation

Associated genes (1):
- card11 (caspase recruitment domain family, member 11): implicated via orthology, IEA based on CARD11 (Hsa)
